Set: Endothelial Cell Dysfunction in Pyelonephritis
Species: Homo sapiens
Database: Enrichr library Elsevier Pathway Collection
Set type: genes taking part in a curated pathway
Resource: http://www.transgene.ru/disease-pathways/

Genes (37):
- CXCL1 (C-X-C motif chemokine ligand 1)
- CXCL2 (C-X-C motif chemokine ligand 2)
- CXCL5 (C-X-C motif chemokine ligand 5)
- CXCL8 (C-X-C motif chemokine ligand 8)
- EDN1 (endothelin 1)
- F3 (coagulation factor III, tissue factor)
- HIF1A (hypoxia inducible factor 1 subunit alpha)
- ICAM1 (intercellular adhesion molecule 1)
- IKBKB (inhibitor of nuclear factor kappa B kinase subunit beta)
- IL1B (interleukin 1 beta)
- IL1R1 (interleukin 1 receptor type 1)
- IL1RAP (interleukin 1 receptor accessory protein)
- IL6 (interleukin 6)
- IL6R (interleukin 6 receptor)
- IL6ST (interleukin 6 cytokine family signal transducer)
- IRAK1 (interleukin 1 receptor associated kinase 1)
- IRAK4 (interleukin 1 receptor associated kinase 4)
- JAK1 (Janus kinase 1)
- JAK2 (Janus kinase 2)
- MAP2K4 (mitogen-activated protein kinase kinase 4)
- MAP3K5 (mitogen-activated protein kinase kinase kinase 5)
- MAP3K7 (mitogen-activated protein kinase kinase kinase 7)
- MAPK14 (mitogen-activated protein kinase 14)
- MYD88 (MYD88 innate immune signal transduction adaptor)
- NFKBIA (NFKB inhibitor alpha)
- PDGFB (platelet derived growth factor subunit B)
- PDGFD (platelet derived growth factor D)
- PECAM1 (platelet and endothelial cell adhesion molecule 1)
- SELE (selectin E)
- SERPINE1 (serpin family E member 1)
- STAT1 (signal transducer and activator of transcription 1)
- STAT3 (signal transducer and activator of transcription 3)
- TNF (tumor necrosis factor)
- TNFRSF1B (TNF receptor superfamily member 1B)
- TRAF2 (TNF receptor associated factor 2)
- TRAF6 (TNF receptor associated factor 6)
- VCAM1 (vascular cell adhesion molecule 1)
